GO term: positive regulation of epithelial to mesenchymal transition involved in endocardial cushion formation
Species: Homo sapiens
Database: Gene Ontology annotations
Description: Any process that activates or increases the frequency, rate or extent of epithelial to mesenchymal transition involved in endocardial cushion formation.
Identifier: GO:1905007
Synonyms: up regulation of epithelial to mesenchymal transition involved in endocardial cushion formation; up-regulation of epithelial to mesenchymal transition involved in endocardial cushion formation; upregulation of epithelial to mesenchymal transition involved in endocardial cushion formation
Parent terms: is a positive regulation of cardiac epithelial to mesenchymal transition; is a regulation of epithelial to mesenchymal transition involved in endocardial cushion formation
Regulates: positively regulates epithelial to mesenchymal transition involved in endocardial cushion formation
Aspect: biological process
Evidence codes: IEA electronic annotation; ISS sequence or structural similarity

Genes annotated directly (4):
- ENG (endoglin): involved in, ISS (occurs in atrioventricular canal; occurs in endocardium); IEA
- TGFBR1 (transforming growth factor beta receptor 1): involved in, ISS (occurs in atrioventricular canal); IEA
- TGFBR2 (transforming growth factor beta receptor 2): involved in, ISS (occurs in atrioventricular canal; occurs in heart endothelium); IEA
- TGFB2 (transforming growth factor beta 2): involved in, ISS (occurs in atrioventricular canal); IEA
